Organism: Homo sapiens
Source: miEAA, miRTarBase mature

microRNAs (45):
- hsa-miR-1253
- hsa-miR-1303
- hsa-miR-148b-3p
- hsa-miR-183-5p
- hsa-miR-193b-5p
- hsa-miR-218-5p
- hsa-miR-296-5p
- hsa-miR-29c-3p
- hsa-miR-3120-3p
- hsa-miR-3155a
- hsa-miR-3155b
- hsa-miR-32-3p
- hsa-miR-34b-3p
- hsa-miR-34c-3p
- hsa-miR-3663-5p
- hsa-miR-3679-3p
- hsa-miR-4446-5p
- hsa-miR-4495
- hsa-miR-4666a-5p
- hsa-miR-4720-3p
- hsa-miR-4724-3p
- hsa-miR-4775
- hsa-miR-4804-3p
- hsa-miR-483-5p
- hsa-miR-484
- hsa-miR-493-5p
- hsa-miR-5002-5p
- hsa-miR-500a-5p
- hsa-miR-501-5p
- hsa-miR-5197-3p
- hsa-miR-548l
- hsa-miR-548n
- hsa-miR-551b-5p
- hsa-miR-5587-5p
- hsa-miR-6131
- hsa-miR-6724-5p
- hsa-miR-6770-5p
- hsa-miR-6773-5p
- hsa-miR-6801-5p
- hsa-miR-6831-3p
- hsa-miR-6843-3p
- hsa-miR-6848-3p
- hsa-miR-6885-3p
- hsa-miR-7855-5p
- hsa-miR-99a-5p

microRNA set: SRSF10
